Disease: KBG syndrome
Species: Rattus norvegicus
Database: Alliance of Genome Resources disease annotations
Description: A syndrome that is characterized by short stature, moderate to severe degrees of mental retardation, developmental abnormalities of the limbs, bones of the spine (vertebrae), extremities, and/or underdevelopment of the bones of the skeleton.
Identifier: DOID:14780
Synonyms: KBGS; Short stature, characteristic facies, macrodontia, mental retardation, and skeletal anomalies
Parent terms: is a spinal disease; is a bone development disease; is a intellectual disability; is a syndrome; is a Facies; is a Multiple Abnormalities; is a Tooth Abnormalities
Evidence codes: IEA electronic annotation

Associated genes (1):
- Ankrd11 (ankyrin repeat domain 11): implicated via orthology, IEA based on ANKRD11 (Hsa), Ankrd11 (Mmu)
